Organism: Homo sapiens
Source: Probes & Drugs

Targets (8):
- MAPK1 (mitogen-activated protein kinase 1): biochemical pActivity 4.6
- LMNA (lamin A/C): biochemical pActivity 5.5
- ATM (ATM serine/threonine kinase): biochemical pActivity 6.2
- RORC (RAR related orphan receptor C): biochemical pActivity 6.05
- ALDH1A1 (aldehyde dehydrogenase 1 family member A1): biochemical pActivity 6.45
- FTL (ferritin light chain): biochemical pActivity 4.55
- TSHR (thyroid stimulating hormone receptor): biochemical pActivity 4.8
- HTT (huntingtin): biochemical pActivity 5.0

Compound: PD228088
